Organism: Rattus norvegicus
Source: Rat Genome Database disease ontology annotations
Evidence codes: ISO sequence orthology

Genes annotated directly (1):
- Efemp1 (EGF-like fibulin extracellular matrix protein 1): ISO from ClinVar PMID:28492532

Disease: Incisional Hernia
Protrusion of tissue at or near the site of an incision from a previous surgery.
Identifier: DOID:9000766
Synonyms: Incisional Hernias; Postoperative Hernia; Postoperative Hernias
Parent terms: is a enterocele; is a Postoperative Complications
